# MZF1 (myeloid zinc finger 1)

Organism: Homo sapiens
Source: ChEA3, ARCHS4 co-expression library
Content: the 300 genes whose expression follows the factor's most closely across public RNA-seq samples

Co-expressed genes (300):
LENG8, SNRNP70, GIGYF1, EME2, MAPK8IP3, TMEM259, SRRM2, CIC, MLLT6, PPP1R12C, KMT2D, ZMIZ2, FZR1, PKD1P1, SYMPK, PRR12, DMPK, RABL6, PILRB, TNRC18, SH3GLB2, KMT2B, ATN1, CSNK1D, ANAPC2,
ZNF276, WASH6P, MYO15B, WFIKKN1, MAN2C1, SYNGAP1, SGSM2, INPPL1, TUBGCP6, FAM193B, CLASRP, CPSF1, FBRSL1, RAB11FIP3, ACAP3, TNK2, PTOV1, NSUN5P1, CAPN15, TSC2, ULK1, NPIPA1, WASH5P, MED25, HDAC10,
ZNF865, ZSWIM8, MIB2, MROH1, DNM2, PCNX3, LRFN4, INTS1, ENGASE, BTBD2, TAF1C, DNASE1L2, TAOK2, KIFC2, MSLNL, FBRS, DUS1L, CIRBP, SRCAP, ACIN1, WASH2P, PKD1, SLC38A10, PLXNB1, E4F1,
NEURL4, MINK1, ERF, RECQL4, ZDHHC8, NCOR2, ARFGAP1, CIMAP1B, ABCA7, LTBP3, CUL9, RAB26, TYK2, CICP14, TIGD5, RHPN1, SH2B1, MAP3K12, PRRC2A, STK11, GLI4, HAGHL, SLC25A29, PIEZO1, GAK,
INO80E, PRRC2B, CAMTA2, TMEM184A, SEC16A, SLC35E2B, PPP6R1, REPIN1, SBF1, WDTC1, CCDC57, ACADVL, SREBF1, GGA3, PTPN23, CACTIN, WDR90, DDX17, AKAP8L, ZBTB7B, MTA1, CHD3, CCNL2, SUGP2, OR6L2P,
ATXN2L, PITPNM1, EML3, RGL2, PLXNB2, UBALD1, ZNF646, RAI1, GRK2, AHSA2P, LAMA5, MBD6, ARHGEF1, TELO2, DENND4B, INTS3, IDUA, NBEAL2, KDM5C, SCRIB, CLCN7, HDAC7, TLE5, MICALL2, PPP1R16A,
JMJD8, SCAF1, PBX2, TMEM63A, STAT6, TPCN1, SF1, SBNO2, EPN1, RHOT2, RTEL1-TNFRSF6B, MAFK, MOGS, CABIN1, REXO1, LZTR1, MLLT1, KAT2A, NUMA1, MAU2, TMEM94, CCDC78, TEPSIN, KAZALD1, BAG6,
SPPL2B, PPP1R9B, ATP13A1, GOLGA2P7, OGFR, CPSF7, RERE, CROCC, EHBP1L1, AMH, ZFTRAF1, SF3A2, ZNF692, UPF1, NDOR1, TBC1D9B, ABHD17A, HECTD4, MROH6, U2AF2, CNOT3, RNF44, DDX11, INTS11, ZNF512B,
ARRDC1, INF2, MGRN1, DGKZ, MAP3K11, PLA2G6, CEP170B, OSBPL5, LTBP4, PIGQ, LRCH4, HSF4, CSNK1G2, DCAF15, PABPC1L, SLFNL1, ARHGEF2, RNF40, MXD4, ANKRD52, GSK3A, MAPK15, TNS2, D2HGDH, PHRF1,
TRIM41, TNPO2, NPDC1, MC1R, ZNF598, STRN4, ATXN7L3, JMJD7-PLA2G4B, PNPLA7, PARP10, MARK2, ZNF446, RALGDS, DOT1L, PGGHG, TTLL3, LMF2, POM121, HCFC1, DVL1, DCAF8, NPEPL1, DGKQ, NOP53, ARHGAP39,
MLXIP, TCIRG1, ARHGDIA, FBXL19, PRKCSH, WDR6, DBNL, PLCG1, MIDN, ACP4, MAP2K7, EVL, SNAPC4, RAVER1, DNAH1, PNPLA6, PFKL, SIX5, EPS8L2, FUS, CLUH, MAN2A2, CDK5RAP3, USP19, SIN3B,
VARS2, SLC2A4RG, CIZ1, ARHGAP4, KDM4B, PACS1, WDR81, KCNC3, SETD1A, ZC3H7B, LZTS2, MAVS, ARAP1, BCL9L, PSMA2, RXRB, MED15, CUL7, FHIP1B, LDB1, ARVCF, CHTF18, CRACR2B, BRD9, SH3BP5L
